CYSTEAMINE HYDROCHLORIDE
Homo sapiens, DGIdb

Targets (5):
- VDR (vitamin D receptor): DTC
- MAPT (microtubule associated protein tau): DTC
- CFTR (CF transmembrane conductance regulator): PharmGKB
- SST (somatostatin): TTD
- EHMT2 (euchromatic histone lysine methyltransferase 2): DTC
